# protein targeting to plasma membrane

Organism: Homo sapiens
Source: Harmonizome dataset GO Biological Process Annotations 2015
Set type: biological process

The process of directing proteins towards the plasma membrane; usually uses signals contained within the protein. (Gene Ontology, GO_0072661)

Genes (20):
ANK1 ANK2 ANK3 ANXA2 BSG EHD3 GAS6 INPP5K MYADM MYL12A NKD2 PACS1 PACS2 PALM PIP5K1A PRKG2 PTCH1 SPTBN1 TESC TMED2

Link: http://amigo.geneontology.org/amigo/term/GO:0072661
